Therapeutic Target Database, successful target

Drugs by highest clinical status
Approved: Primaquine


Target: Plasmodium Deoxyribonucleic acid (Malaria DNA)
